Relations of Homo sapiens IP6K1 in curated interaction databases, through Pathway Commons

IP6K1 interacts with ACBD5 (BioGRID) [PMID 34079125]; ADAMTSL4 (IntAct/BioGRID) [PMID 32296183]; C3orf18 (BioGRID) [PMID 33961781]; CACNA1A (IntAct/BioGRID) [PMID 21078624]; CANX (IntAct/BioGRID) [PMID 29568061]; CD6 (BioGRID) [PMID 33961781]; CFTR (IntAct) [PMID 36012204]; CLK1 (BioGRID) [PMID 26167880]; CLMP (IntAct/BioGRID) [PMID 28514442, 33961781]; COPS2 (BioGRID) [PMID 25349427]; CUL4A (BioGRID) [PMID 25349427]; DDB1 (BioGRID) [PMID 25349427]; DEFA5 (IntAct/BioGRID) [PMID 28514442, 33961781]; DEFA6 (IntAct/BioGRID) [PMID 28514442, 33961781]; DLX6 (BioGRID) [PMID 33961781]; EIF1AD (BioGRID) [PMID 33961781]; EXOSC7 (IntAct/BioGRID/HPRD) [PMID 16189514, 32296183]; FGFR2 (IntAct/BioGRID) [PMID 28514442, 33961781]; FPR1 (BioGRID) [PMID 33961781]; GPS1 (BioGRID) [PMID 25349427]; GYPB (IntAct/BioGRID) [PMID 28514442, 33961781]; IP6K2 (BioGRID) [PMID 33961781]; LRRC25 (BioGRID) [PMID 33961781]; OTULINL (BioGRID) [PMID 31056421]; PICK1 (IntAct/BioGRID) [PMID 32296183].
IP6K1 interacts with PLEKHA4 (BioGRID) [PMID 31091453]; RAB3IL1 (BioGRID) [PMID 11516400]; RBX1 (BioGRID) [PMID 25349427]; RHBDD1 (BioGRID) [PMID 31177093]; RPL11 (IntAct/BioGRID) [PMID 32296183]; SEC61B (BioGRID) [PMID 35271311]; SPATA6 (BioGRID) [PMID 33961781]; STIM1 (BioGRID) [PMID 34079125]; TFCP2 (IntAct/BioGRID) [PMID 28514442, 33961781]; TMEM134 (BioGRID) [PMID 33961781]; TRIM25 (BioGRID) [PMID 29117863]; UBE4A (IntAct/BioGRID) [PMID 32296183, 33961781]; UBXN4 (IntAct/BioGRID) [PMID 26186194, 26389662, 28514442, 33961781]; VCP (BioGRID) [PMID 29540532, 35271311]; VIM (IntAct/BioGRID) [PMID 32296183]; VSIG1 (IntAct/BioGRID) [PMID 28514442, 33961781]; WIF1 (BioGRID) [PMID 33961781].